Organism: Danio rerio
Source: ZFIN single-gene phenotypes, by affected structure or process
Aspect: biological process

Genes whose perturbation gives this phenotype (2):
- agrn (agrin): (disrupted) rw0Tg + MO1-agrn ZDB-PUB-061205-2
- capn1a (calpain 1, (mu/I) large subunit a): (disrupted) rw0Tg + MO1-capn1a ZDB-PUB-160507-4

Phenotype: branchiomotor neuron axon guidance
The process in which a branchiomotor neuron growth cone is directed to a specific target site. Branchiomotor neurons are located in the hindbrain and innervate branchial arch-derived muscles that control jaw movements, facial expression, the larynx, and the pharynx.
Identifier: GO:0021785
Synonyms: BMN axon guidance; branchial motor axon guidance; special visceral motor neuron axon guidance
Parent terms: is a motor neuron axon guidance
